# Epithelial cell, Ovarian cortex, Ovarian Cancer

Organism: Homo sapiens
Source: CellMarker 2.0
Tissue: Ovarian cortex
Condition: Ovarian Cancer

Marker genes (9):
- CAPS (calcyphosine): review (PMID 34459128)
- KRT10 (keratin 10): review (PMID 34459128)
- KRT18 (keratin 18): review (PMID 34459128)
- EPCAM (epithelial cell adhesion molecule): review (PMID 34459128)
- FOXJ: review (PMID 34459128)
- GDF15 (growth differentiation factor 15): review (PMID 34459128)
- PIGR (polymeric immunoglobulin receptor): review (PMID 34459128)
- KRT5 (keratin 5): review (PMID 34459128)
- KRT8 (keratin 8): review (PMID 34459128)

Cell Ontology: CL:0000066
Papers: Single-cell transcriptomes reveal heterogeneity of high-grade serous ovarian carcinoma. Clinical and translational medicine 2021 (PMID 34459128)
